Gene list: gubernacular erector muscle(WBbt:0005824)
Species: Caenorhabditis elegans
Database: WormEnrichr library Anatomic Associations WormBase 2018
Set type: genes associated with an anatomical structure

Genes (14):
smp-1 unc-63 unc-29 etr-1 lev-11 tni-3 ccpp-1 unc-38 plx-1 unc-7 unc-45 gsa-1 egl-5 acr-16
